alcoholic liver cirrhosis
Rattus norvegicus, Rat Genome Database disease ontology annotations

FIBROSIS of the hepatic parenchyma due to chronic excess ALCOHOL DRINKING.

Identifier: DOID:14018
Synonyms: Alcoholic Cirrhosis; alcoholic cirrhosis of liver; alcoholic hepatic cirrhosis; Laennec's cirrhosis; Laennec's cirrhosis, alcoholic; portal cirrhosis
Parent terms: is a alcohol-associated liver disease; is a liver cirrhosis
Evidence codes: IDA direct assay; IEP expression pattern; IMP mutant phenotype; ISO sequence orthology

Genes annotated directly (47):
- Actg2 (actin gamma 2, smooth muscle): treatment, IEP PMID:28320086
- Aldh2 (aldehyde dehydrogenase 2 family member): susceptibility, ISO PMID:11051375; ISO PMID:23550892; ISO PMID:29779728
- Bcl2 (BCL2, apoptosis regulator): ISO from CTD PMID:23274713
- C3 (complement C3): ISO PMID:9176087
- Cat (catalase): ISO from CTD PMID:23274713
- Cnp (2',3'-cyclic nucleotide 3' phosphodiesterase): ISO PMID:16205370
- Col3a1 (collagen type III alpha 1 chain): ISO from CTD PMID:23274713
- Crp (C-reactive protein): severity, ISO PMID:22441510
- Cyp2e1 (cytochrome P450, family 2, subfamily e, polypeptide 1): ISO from CTD PMID:20843640; ISO PMID:29404441
- Ddr1 (discoidin domain receptor tyrosine kinase 1): severity, ISO PMID:33173221
- Ddr2 (discoidin domain receptor tyrosine kinase 2): ameliorates, IMP PMID:23409069 | disease progression, IEP PMID:21199726
- Fabp2 (fatty acid binding protein 2): ISO PMID:16289894 | onset, ISO PMID:16289894
- Gabrg2 (gamma-aminobutyric acid type A receptor subunit gamma 2): susceptibility, ISO PMID:19428381
- Il18bp (interleukin 18 binding protein): ISO PMID:15566508
- Il6 (interleukin 6): ISO PMID:21236309; ISO from CTD PMID:23274713 | treatment, IEP PMID:28320086
- Jak2 (Janus kinase 2): ISO PMID:24619965
- Lep (leptin): IDA PMID:29912265
- Mboat7 (membrane bound acylglycerophosphatidylinositol O-acyltransferase MBOAT7): ISO from CTD PMID:26482880
- Mir122 (microRNA 122): ISO PMID:28987423
- Mir141 (microRNA 141): ISO from CTD PMID:28545106
- Mir17 (microRNA 17): ISO from CTD PMID:28545106
- Mir193b (microRNA 193b): ISO from CTD PMID:28545106
- Mir423 (microRNA 423): ISO from CTD PMID:28545106
- Mir484 (microRNA 484): ISO from CTD PMID:28545106
- Mir532 (microRNA 532): ISO from CTD PMID:28545106
- Mir93 (microRNA 93): ISO from CTD PMID:28545106
- Mmp13 (matrix metallopeptidase 13): IEP PMID:16286264
- Mmp2 (matrix metallopeptidase 2): ISO from CTD PMID:23274713
- Mpo (myeloperoxidase): ISO from CTD PMID:19731237
- Mthfr (methylenetetrahydrofolate reductase): susceptibility, ISO PMID:25987440
- Nr1d1 (nuclear receptor subfamily 1, group D, member 1): ISO PMID:24497272
- Plau (plasminogen activator, urokinase): IDA PMID:19615318
- Pnpla3 (patatin like domain 3, 1-acylglycerol-3-phosphate O-acyltransferase): ISO from CTD PMID:19946271
- Rela (RELA proto-oncogene, NF-kB subunit): ISO from CTD PMID:23274713
- Serpine1 (serpin family E member 1): susceptibility, ISO PMID:25987440
- Serpinf1 (serpin family F member 1): ISO PMID:27748324
- Smad3 (SMAD family member 3): ISO from CTD PMID:23274713 | treatment, IEP PMID:18180699
- Sod2 (superoxide dismutase 2): ISO from CTD PMID:19731237 | susceptibility, ISO PMID:26873981
- Tg (thyroglobulin): ISO PMID:6883738
- Tgfb1 (transforming growth factor, beta 1): ISO from CTD PMID:23274713 | treatment, IEP PMID:28320086
- Timp1 (TIMP metallopeptidase inhibitor 1): ISO from CTD PMID:23274713
- Tlr2 (toll-like receptor 2): ISO PMID:18433921
- Tlr4 (toll-like receptor 4): treatment, ISO PMID:18433921
- Tlr9 (toll-like receptor 9): ISO PMID:18433921
- Tm6sf2 (transmembrane 6 superfamily member 2): ISO from CTD PMID:26482880
- Tnf (tumor necrosis factor): ISO from CTD PMID:23274713
- Vwf (von Willebrand factor): ISO PMID:33954832
